# PMC10315853-JCMM-27-1806-s002.xls-shRNA SNHG1 VS CTR down-Gene Id

Organism: Homo sapiens
Source: Enrichr library Rummagene signatures
Set type: gene sets mined from supplementary tables of open-access papers
Resource: https://rummagene.com/

Labelled down (323):
ABCA12, ABCC2, ACAN, ACOT7, ADAMTS15, ADAMTS16, ADAMTS6, AKAP12, AKAP7, AMY1A, AMY1B, AMY1C, AMY2A, AMY2B, ANKFN1, ANKRD26, ANKRD31, AP1S3, AP3M1, ARHGAP11A, ARHGDIB, ASPM, ATAD2, ATAD5, ATP7A,
ATP8A2, BIRC3, BMI1, BMP2K, BRCA2, BRINP2, CACNA1D, CAMK2B, CCNE2, CD37, CDC14A, CDH8, CEACAM19, CEP57L1, CFAP418, CIT, CKAP2L, CLDN11, CLEC18A, CLEC18B, CLEC18C, CMTM1, CNR2, CNTF, CNTNAP3,
CNTNAP3B, CNTNAP3C, COL13A1, COL6A3, COMMD3-BMI1, CP, CRAMP1, CREB5, CYP26B1, CYP4X1, DCST2, DDAH1, DDIAS, DENND5B, DIAPH3, DNAI7, DNAJB7, DPT, DSEL, DYSF, E2F7, EBAG9, EBF1, EFCAB3, EGFR,
EIF4EBP3, ELOVL7, EPHA5, ERBB3, ERCC6L, ESCO2, F2RL1, FAM13C, FAM161A, FGFRL1, FLVCR1, FNDC3A, FNDC5, FOSB, FOXC2, FOXD4, FOXD4L1, FOXD4L3, FOXD4L4, FOXD4L5, FOXD4L6, FOXL3, FREM2, FRMPD3, FSBP,
FSIP1, GALNT4, GFAP, GFRA2, GHR, GMPR, GPR39, GPR75, GPSM2, GRHL1, GRIK1, GRIN2A, GRIN2B, GSTCD, H2AC4, H2AC8, H3C13, H3C14, H3C15, H4C1, H4C11, H4C12, H4C13, H4C14, H4C15,
H4C16, H4C2, H4C3, H4C4, H4C5, H4C6, H4C8, H4C9, HECW2, HEG1, HYDIN, IFI30, IFI44L, IGSF9B, IL17B, IL1A, IL31RA, IL7, INTS2, ITGB8, KBTBD8, KCNH1, KCNIP4, KCNQ5, KCNRG,
KIF14, KIF24, KLF5, KNL1, KRT7, KTI12, LCN2, LIN54, LIN9, LIPG, LNX1, LRFN5, LRRC17, LRRTM2, LSP1, LTB4R2, LYPD8, MAFF, MCM3, MGAM2, MILR1, MIS18A, MKI67, MTCL3, MYCBP2,
NAP1L3, NDNF, NEGR1, NHS, NID2, NOSTRIN, NOTCH2, NPTX1, NR4A3, NTNG1, NUDT3, NUTM2A, NUTM2B, NUTM2D, NUTM2E, NUTM2F, NUTM2G, NXT2, OASL, OPRD1, PATL2, PCDHA11, PCDHA6, PCDHA8, PCDHGA5,
PCDHGB8P, PDCD1LG2, PHC3, PITPNM2, PIWIL4, PLCB1, PLCXD2, PLEKHA5, PLEKHS1, PLK4, POC1B-GALNT4, POLH, POLQ, PPAN, PPAN-P2RY11, PRICKLE4, PRKCH, PROX1, PRSS1, PRSS2, PRSS3, PRSS3P2, PTCH1, PTGS2, RAB27B,
RAMAC, RAMACL, RANBP2, RAP1B, RAP1BL, RAPH1, RBL1, RBM12B, RBM15, REL, RIMBP3, RIMBP3B, RIMBP3C, RLN1, RLN2, RRM2, RTL9, RUMY1, RUMY2, RUMY3, RUMY4, SAMD15, SCARA3, SCN3A, SEPTIN10,
SERPINE1, SERTAD4, SETBP1, SFRP4, SFT2D3, SGK2, SH3RF2, SHPRH, SLC14A1, SLC18A1, SLC2A10, SLC34A3, SLC35B2, SLC39A6, SLFN11, SLFN13, SMC4, SMYD1, SOCS1, SP4, SPATA22, SPATA9, SPIN4, ST6GALNAC3, ST8SIA4,
STRC, STRCP1, SULT1A1, SULT1A2, SULT1A3, SULT1A4, SYNC, SYNE2, TBC1D10C, TDRD6, TGFBI, THSD4, TIAM1, TMED7, TMED7-TICAM2, TMEM255B, TMEM52, TMPPE, TNFAIP3, TOX3, TPM4, TRIO, TSLP, TSPAN1, TTF2,
TTK, TUBB1, TYRP1, USP37, VAMP3, VANGL1, VEGFC, VGLL3, WDR12, WNT5A, XKR5, XRCC2, ZBED6, ZBTB20, ZNF280C, ZNF292, ZNF367, ZNF429, ZNF670, ZNF704, ZNF880, ZXDA, ZXDB

Study: PMC10315853
